ZBTB49 (Homo sapiens): relations recorded in MSigDB transcription factor motif sets

ZBTB49 has its expression controlled by E2F1; MAX; MYB; MYC.